# Naive-like T cell, Lung

Organism: Homo sapiens
Source: CellMarker 2.0
Tissue: Lung
Condition: normal

Marker genes (1):
- IL7R (interleukin 7 receptor): experiment (PMID 33178221)

Papers: T-Cell Hyperactivation and Paralysis in Severe COVID-19 Infection Revealed by Single-Cell Analysis. Frontiers in immunology 2020 (PMID 33178221)
